congenital myasthenic syndrome 22
Xenopus tropicalis, Alliance of Genome Resources disease annotations

A congenital myasthenic syndrome characterized by neonatal hypotonia, neonatal feeding problems, and nasal dysarthria and that has material basis in homozygous or compound heterozygous mutation in the PREPL gene on chromosome 2p21.

Identifier: DOID:0080587
Synonyms: CMS22; PREPL DEFICIENCY
Parent terms: is a autosomal recessive disease; is a congenital myasthenic syndrome
Evidence codes: IEA electronic annotation

Associated genes (1):
- prepl (prolyl endopeptidase-like): implicated via orthology, IEA based on PREPL (Hsa)
